protein serine/threonine/tyrosine kinase activity
Canis lupus familiaris, Gene Ontology annotations

Catalysis of the reactions: ATP + a protein serine = ADP + protein serine phosphate; ATP + a protein threonine = ADP + protein threonine phosphate; and ATP + a protein tyrosine = ADP + protein tyrosine phosphate.

Identifier: GO:0004712
Synonyms: dual-specificity kinase activity; dual-specificity protein kinase
Parent terms: is a protein kinase activity
Child terms with annotated genes: MAP kinase kinase activity (9)
Aspect: molecular function
Evidence codes: IEA electronic annotation

Genes annotated directly: enables, IEA (17):
CLK2, CLK3, DSTYK, DYRK1A, DYRK1B, DYRK2, DYRK3, DYRK4, PRKAA2, PRKACA, PRKCG, RPS6KB1, SGK1, TESK1, TESK2, TNK2, TTK

Further genes annotated to more specific terms (9):
- A0A8I3PNN9
- BRAF (B-Raf proto-oncogene, serine/threonine kinase)
- MAP2K1 (mitogen-activated protein kinase kinase 1)
- MAP2K2 (mitogen-activated protein kinase kinase 2)
- MAP2K3 (mitogen-activated protein kinase kinase 3)
- MAP2K4 (mitogen-activated protein kinase kinase 4)
- MAP2K5 (mitogen-activated protein kinase kinase 5)
- MAP2K6 (mitogen-activated protein kinase kinase 6)
- MAP2K7 (mitogen-activated protein kinase kinase 7)
